Phenotype: renal artery stenosis
Species: Rattus norvegicus
Database: Rat Genome Database, Mammalian Phenotype annotations
Description: diffuse constriction or narrowing of one or both renal arteries
Identifier: MP:0011356
Synonyms: RAS
Parent terms: is a artery stenosis; is a abnormal renal artery morphology

Genes whose perturbation gives this phenotype (1):
- Vkorc1 (vitamin K epoxide reductase complex, subunit 1): PMID:19884975
